Set: RORB+ LINC01202+ Layer 3-5 Glutamatergic Neuron CL0000679
Species: Homo sapiens
Database: Enrichr library Azimuth Cell Types 2021
Set type: marker genes of a cell type
Resource: https://azimuth.hubmapconsortium.org/

Genes (10):
EPHA3, HS3ST4, HTR1F, IL1RAPL2, LINC01202, PCDH7, PYDC2-AS1, RORB, TPBG, TSHZ2
